CHEMBL562352
Homo sapiens, DSigDB

Evidence: ChEMBL activity

Targets (1):
- AKR1C1 (aldo-keto reductase family 1 member C1)
